mini
Homo sapiens, Harmonizome dataset GeneRIF Biological Term Annotations

Set type: biological term
Association: gene-biological term associations from literature-supported statements describing functions of genes
Measurement: association by literature curation

Genes (11):
COPD GAPDH IGF1 IL33 LIF MCM2 MCM3 RAD51 RAD52 RNMT TNPO1
